regulation of formation of translation initiation ternary complex
Drosophila melanogaster, Gene Ontology annotations

Any process that modulates the frequency, rate or extent of formation of translation initiation ternary complex.

Identifier: GO:1901190
Synonyms: regulation of translation initiation ternary complex assembly
Parent terms: is a regulation of protein-containing complex assembly
Regulates: regulates formation of translation initiation ternary complex
Aspect: biological process
Evidence codes: IBA biological aspect of ancestor; IMP mutant phenotype

Genes annotated directly (1):
- mxt (mextli): involved in, IMP PMID:23716590; IBA
